Cellular hypersensitivity to mitomycin C
Homo sapiens, Human Phenotype Ontology gene annotations

An increased cellular sensitivity to the DNA cross-linking agent, mitomycin C (MMC). In the presence of increased sensitivity, MMC causes increased cell death, chromosome breakage, and accumulation in the G2 phase of the cell cycle.

Identifier: HP:0032188
Parent terms: is a Abnormality of DNA repair

Genes with this phenotype in their diseases (1):
- FAAP100 (FA core complex associated protein 100): Fanconi anemia complementation group X (OMIM:621258, 1/1)

Genes in whose patients this phenotype was looked for and not seen (2):
- RPL17 (ribosomal protein L17): Diamond-Blackfan anemia 22 (OMIM:621262, 0/1)
- TOP2B (DNA topoisomerase II beta): B-cell immunodeficiency, distal limb anomalies, and urogenital malformations (OMIM:609296, 0/1)
